Organism: Homo sapiens
Source: ChEA3 tissue library, lymphatic
Content: genes co-expressed with the factor in samples of this tissue

Co-expressed genes (300):
MTO1 OTUD6A KCTD19 MAP2K4 SLC24A4 CLEC4E BEST1 AC004386.4 HSP90AA4P SLC38A6 RP11-77K12.1 CD300LB RP11-153M7.3 FBXW2 CSKMT PEAK3 TXNL4A AP4S1 AC083899.1 CLEC4F PGLYRP1 CLCN3P1 TAS2R13 CSF2RA LGI1
TEX101 RP11-775J23.2 C19orf48P SEPTIN14 SCAND3 RP11-753B7.2 ODAPH TMC5 POM121L8P MTND4P22 RP11-486O13.3 PCDHGB8P USP12PY S100A11P1 KRT18P47 CTD-2555K7.3 NLRP12 RP11-355K23B.1 UNGP1 HES7 UBE2V1P2 RP11-543P15.1 SH3GL1P2 ICE2P2 KRT18P36
RP13-228J13.8 PSMD7P1 RP11-356C4.6 RP11-1134I14.4 AC068044.1 AC111200.2 JAK2 RP11-172F4.2 ATP5MC2P4 PROK1 ABHD17AP4 HS6ST1P1 TRO NANOGNB RP11-390M11.1 RP11-460N20.7 CDC5L TERB2 TSPAN19 RP11-302B13.5 RP11-446E9.1 PPP1R42 HNRNPCP3 FANCD2OS SLC16A6P1
CTD-2207O23.10 BEND3P2 ADGRE3 RPS4XP13 RP11-701H24.9 AC105339.1 SUCLG2P2 ZNF347 BTNL8 RP1-13D10.3 C11orf42 CTD-3035D6.1 SIRPAP1 RP4-701O16.5 RP11-386M24.4 ANKRD36BP1 RP11-56B16.1 GGNBP1 EGLN1P1 AC115617.2 CMTM5 RP11-34P1.1 OLIG1 UBQLN4P1 NOP56
DACH2 CTC1 HNRNPKP4 MAGEB10 RPL12P11 CHRNB4 RANBP1 FAM227B SP3P DCP2 SLC34A3 UST RP1-232L22__B.1 AC005822.1 BMS1P9 CYP2D7 CTD-3148I10.9 ST8SIA4 ACP4 RP11-350J20.9 SEC14L4 RP5-979D14.1 NDUFS7 CDC20B IGLC5
ENPP7P11 RPL23A AAK1 RABGGTB AL049794.1 FUT1 VENTXP4 C8orf34 ANKUB1 SERBP1P1 HYCC2 CDKL4 RBMX RP11-673D15.8 SULT1B1 NPM1P14 LGMNP1 TMEM17 AC006014.7 DKC1 RP11-737O24.3 CDS2 FTH1P3 RP11-15G8.1 UBE2W
FSD2 RNF24 RPL3L NR2C2 IPO7P1 NDST4 ZNF665 DAND5 GNRHR2 C19orf73 SIAE AC136289.1 GCLC RP11-51L5.5 SLC36A3 ZFAND6 TREH OLA1P2 SAMD5 AC004980.10 MAK LLPH NUTM2E TSGA10 UNC5A
ZMYM2 TAF1D CUL3 ITLN1 RP11-820K3.3 PTGES3L KLHL33 KBTBD12 CLEC4D TAS2R43 AGO3 KCNH5 RP5-837I24.1 RAD51L3-RFFL CTD-2014B16.2 SLED1 CCDC134 TLR8 NELFCD BLTP3A SNHG28 SLC7A8 CH17-260O16.1 PCBD2 ISLR2
THAP6 CEP104 SLC37A2 AP000295.9 TXNDC16 CHUK CLEC7A RGPD4 C2orf42 RP11-169L17.3 ZC3HAV1 RP11-210K20.6 ACTL10 RPL21P122 CCAR1 H2BC21 TPTE2P6 PADI4 CLDN16 MEGF9 NIM1K B3GNT8 MDS2 RBM14-RBM4 CRISP3
RP11-628J14.1 HOATZ CENPUP2 RP11-849F2.10 AGBL1 HCN1 ZNF483 MS4A6A GNL3 GLIPR1L2 PHB2 CTB-134H23.3 KLF15 CYB561D1 ZNF724 CH17-385C13.2 CD177P1 NOP58 SNHG32 GP5 FAM178B RPL21 DTX2P1 TMEM107 TAF1A
RC3H2 AC006946.12 CTD-3006G17.2 SPSB2 IL17RA ADGRD2 KCNK3 RP11-231C18.3 ASPA DZANK1 APAF1 OBSCN-AS1 SC22CB-1E7.1 SLC29A4 BANF1P3 NEDD4 VPS8 BLOC1S3 COX7C ACSM6 BCL2L14 CIART VNN3P CCDC40 RP11-266L9.1
AC108868.3 ZNF850 EYS FEM1B MCM9 PGBD4 NANOS1 PPBP ZRANB3 NKX3-2 AC112497.1 NOTO TMEM212 P2RY2 GAPDHP68 DZIP1L AP3B2 CXCR2 LMTK1 IHO1 GOSR1 LRP2BP TVP23A TMCC3 ZNF557

Transcription factor: ZNF429 (zinc finger protein 429)
